Organism: Mus musculus
Source: miEAA, GO Annotations indirect mature

microRNAs (24):
mmu-miR-30e-5p, mmu-miR-5101, mmu-miR-149-5p, mmu-miR-181a-5p, mmu-miR-9-5p, mmu-miR-297a-5p, mmu-miR-706, mmu-miR-136-5p, mmu-let-7b-5p, mmu-miR-129-5p, mmu-miR-24-3p, mmu-miR-297c-5p, mmu-miR-15a-5p, mmu-miR-17-5p, mmu-miR-539-5p, mmu-miR-297b-5p, mmu-miR-96-5p, mmu-miR-686, mmu-miR-182-5p, mmu-miR-758-3p, mmu-miR-425-5p, mmu-miR-3103-3p, mmu-miR-5112, mmu-miR-324-3p

microRNA set: GABA receptor activity (GO:0016917)
